Porokeratotic eccrine ostial and dermal duct nevus
Homo sapiens, Orphanet rare diseases and associated genes

Identifier: ORPHA:166286
Parent terms: is a Rare genetic nevus; is a Rare nevus

Associated genes (1):
- GJB2 (gap junction protein beta 2): disease-causing somatic mutation(s), PMID:22592158 PMID:25692760 PMID:26215685
